Organism: Rattus norvegicus
Source: miEAA, GO Annotations indirect mature

microRNAs (2):
rno-miR-181a-5p rno-miR-101a-3p

microRNA set: cAMP-mediated signaling (GO:0019933)
